# Microretrognathia

Organism: Homo sapiens
Source: Human Phenotype Ontology gene annotations

A form of developmental hypoplasia of the mandible in which the mandible is mislocalised posteriorly.

Genes with this phenotype in their diseases (80):
- ALG13 (ALG13 UDP-N-acetylglucosaminyltransferase subunit): developmental and epileptic encephalopathy, 36 (OMIM:300884, 1/1)
- ALG9 (ALG9 alpha-1,2-mannosyltransferase): ALG9-CDG (ORPHA:79328, occasional)
- AMOTL1 (angiomotin like 1): craniofaciocardiohepatic syndrome (OMIM:621192, 1/1)
- ATP6V0A2 (ATPase H+ transporting V0 subunit a2): wrinkly skin syndrome (OMIM:278250, 1/1)
- B3GAT3 (beta-1,3-glucuronyltransferase 3): Larsen-like syndrome, B3GAT3 type (OMIM:245600, occasional)
- BANF1 (barrier to autointegration nuclear assembly factor 1): Nestor-Guillermo progeria syndrome (OMIM:614008, 2/2)
- C2CD3 (C2 domain containing 3 centriole elongation regulator): orofaciodigital syndrome type 14 (OMIM:615948, 1/1); Orofaciodigital syndrome type 14 (ORPHA:434179, frequent)
- CANT1 (calcium activated nucleotidase 1): Desbuquois dysplasia 1 (OMIM:251450, 7/7)
- CEP120 (centrosomal protein 120): short-rib thoracic dysplasia 13 with or without polydactyly (OMIM:616300)
- CEP55 (centrosomal protein 55): multinucleated neurons-anhydramnios-renal dysplasia-cerebellar hypoplasia-hydranencephaly syndrome (OMIM:236500, 3/3)
- CHST14 (carbohydrate sulfotransferase 14): Musculocontractural Ehlers-Danlos syndrome (ORPHA:2953, frequent); Ehlers-Danlos syndrome, musculocontractural type 1 (OMIM:601776, 4/4)
- CHST3 (carbohydrate sulfotransferase 3): Larsen-like syndrome, B3GAT3 type (OMIM:245600, occasional)
- COL2A1 (collagen type II alpha 1 chain): achondrogenesis type II (OMIM:200610, 1/1)
- CREB3L1 (cAMP responsive element binding protein 3 like 1): osteogenesis imperfecta type 16 (OMIM:616229, 1/1)
- CRIPT (CXXC repeat containing interactor of PDZ3 domain): Rothmund-Thomson syndrome type 3 (OMIM:615789)
- CSGALNACT1 (chondroitin sulfate N-acetylgalactosaminyltransferase 1): skeletal dysplasia, mild, with joint laxity and advanced bone age (OMIM:618870, 2/3)
- CTCF (CCCTC-binding factor): CTCF-related neurodevelopmental disorder (OMIM:615502, 1/46)
- CTNND2 (catenin delta 2): Monosomy 5p syndrome (ORPHA:281, very frequent)
- DHCR7 (7-dehydrocholesterol reductase): Smith-Lemli-Opitz syndrome (OMIM:270400, 1/1)
- DONSON (DNA replication fork stabilization factor DONSON): Meier-Gorlin syndrome 10 (OMIM:621528, 1/1)
- DSE (dermatan sulfate epimerase): Musculocontractural Ehlers-Danlos syndrome (ORPHA:2953, frequent)
- EBP (EBP cholestenol delta-isomerase): MEND syndrome (OMIM:300960)
- EIF4A3 (eukaryotic translation initiation factor 4A3): Richieri Costa-Pereira syndrome (ORPHA:3102, very frequent); Richieri Costa-Pereira syndrome (OMIM:268305, 25/25)
- ESAM (endothelial cell adhesion molecule): neurodevelopmental disorder with intracranial hemorrhage, seizures, and spasticity (OMIM:620371, 3/3)
- FBXL3 (F-box and leucine rich repeat protein 3): intellectual disability, short stature, facial anomalies, and joint dislocations (OMIM:606220, 5/8)
- GAD1 (glutamate decarboxylase 1): developmental and epileptic encephalopathy 89 (OMIM:619124, 2/11)
- GLDN (gliomedin): lethal congenital contracture syndrome 11 (OMIM:617194, 1/6)
- GLI3 (GLI family zinc finger 3): Pallister-Hall syndrome (ORPHA:672, occasional)
- GMNN (geminin DNA replication inhibitor): Meier-Gorlin syndrome 6 (OMIM:616835, 3/3)
- HIVEP2 (HIVEP zinc finger 2): intellectual developmental disorder, autosomal dominant 43 (OMIM:616977, 1/1)
- IFT140 (intraflagellar transport 140): Cranioectodermal dysplasia 5 (OMIM:621180, 1/1)
- INTS1 (integrator complex subunit 1): neurodevelopmental disorder with cataracts, poor growth, and dysmorphic facies (OMIM:618571, 4/5)
- IPO8 (importin 8): VISS syndrome (OMIM:619472, 1/9)
- KAT6A (lysine acetyltransferase 6A): KAT6-related intellectual disability-craniofacial anomalies-cardiac defects syndrome (ORPHA:457193, frequent); autosomal dominant intellectual disability-craniofacial anomalies-cardiac defects syndrome (OMIM:616268)
- KATNB1 (katanin regulatory subunit B1): Lissencephaly syndrome, Norman-Roberts type (ORPHA:89844, frequent)
- KCNK9 (potassium two pore domain channel subfamily K member 9): Birk-Barel syndrome (OMIM:612292, 13/19)
- KIF7 (kinesin family member 7): acrocallosal syndrome (OMIM:200990, 8/59)
- KPTN (kaptin, actin binding protein): Macrocephaly-developmental delay syndrome (ORPHA:397612, occasional)
- LMNA (lamin A/C): restrictive dermopathy 2 (OMIM:619793, 1/2)
- MED16 (mediator complex subunit 16): Guillouet-Gordon syndrome (OMIM:621220, 6/6)
- MYH7 (myosin heavy chain 7): Classic multiminicore myopathy (ORPHA:324604, occasional)
- NAA10 (N-alpha-acetyltransferase 10, NatA catalytic subunit): Ogden syndrome (OMIM:300855, 3/8); Ogden syndrome (ORPHA:276432, occasional)
- NDE1 (nudE neurodevelopment protein 1): Lissencephaly syndrome, Norman-Roberts type (ORPHA:89844, frequent)
- NEDD4L (NEDD4 like E3 ubiquitin protein ligase): periventricular nodular heterotopia 7 (OMIM:617201, 1/7)
- NFIX (nuclear factor I X): Marshall-Smith syndrome (OMIM:602535, 1/2)
- NSDHL (NAD(P) dependent 3-beta-hydroxysteroid dehydrogenase NSDHL): CK syndrome (ORPHA:251383, very frequent)
- NSMCE2 (NSE2 SUMO ligase component of SMC5/6 complex): Seckel syndrome 10 (OMIM:617253, 2/2)
- OCLN (occludin): pseudo-TORCH syndrome 1 (OMIM:251290)
- OFD1 (OFD1 centriole and centriolar satellite protein): orofaciodigital syndrome I (OMIM:311200)
- ORC6 (origin recognition complex subunit 6): Meier-Gorlin syndrome 3 (OMIM:613803)
- PAX1 (paired box 1): otofaciocervical syndrome 2 (OMIM:615560, 4/4)
- PIGN (phosphatidylinositol glycan anchor biosynthesis class N): Multiple congenital anomalies-hypotonia-seizures syndrome (ORPHA:280633, occasional)
- POLR1D (RNA polymerase I and III subunit D): Treacher Collins syndrome 2 (OMIM:613717, 2/4)
- PRDM13 (PR/SET domain 13): pontocerebellar hypoplasia, IIA 17 (OMIM:619909, 1/8)
- PRORP (protein only RNase P catalytic subunit): combined oxidative phosphorylation deficiency 54 (OMIM:619737, 1/8)
- PUF60 (poly(U) binding splicing factor 60): Intellectual disability-cardiac anomalies-short stature-joint laxity syndrome (ORPHA:508498, frequent); 8q24.3 microdeletion syndrome (ORPHA:508488, occasional)
- RBSN (rabenosyn, RAB effector): congenital myelofibrosis with anemia, neutropenia, developmental delay, and ocular abnormalities (OMIM:620939, 1/3)
- RELN (reelin): Lissencephaly syndrome, Norman-Roberts type (ORPHA:89844, frequent)
- RPL10 (ribosomal protein L10): intellectual developmental disorder, X-linked, syndromic 35 (OMIM:300998, 1/2); X-linked intellectual disability-cerebellar hypoplasia-spondylo-epiphyseal dysplasia syndrome (ORPHA:459070, occasional)
- RSPO2 (R-spondin 2): tetraamelia syndrome 2 (OMIM:618021, 2/7)
- RTTN (rotatin): Microcephalic cortical malformations-short stature due to RTTN deficiency (ORPHA:468631, occasional)
- SCO2 (synthesis of cytochrome C oxidase 2): cardioencephalomyopathy, fatal infantile, due to cytochrome c oxidase deficiency 1 (OMIM:604377, 1/1)
- SEC24D (SEC24 homolog D, COPII component): Cole-Carpenter syndrome 2 (OMIM:616294, 5/5)
- SELENON (selenoprotein N): Classic multiminicore myopathy (ORPHA:324604, occasional)
- SEMA5A (semaphorin 5A): Monosomy 5p syndrome (ORPHA:281, very frequent)
- SF3B4 (splicing factor 3b subunit 4): Acrofacial dysostosis, Rodríguez type (ORPHA:1788, very frequent)
- SIN3A (SIN3 transcription regulator family member A): chromosome 15q24 deletion syndrome (OMIM:613406)
- SLC10A7 (solute carrier family 10 member 7): short stature, amelogenesis imperfecta, and skeletal dysplasia with scoliosis (OMIM:618363)
- SLC35A3 (solute carrier family 35 member A3): autism spectrum disorder - epilepsy - arthrogryposis syndrome (OMIM:615553)
- TAF1 (TATA-box binding protein associated factor 1): intellectual developmental disorder, X-linked, syndromic 33 (OMIM:300966, 4/9)
- TASP1 (taspase 1): Suleiman-El-Hattab syndrome (OMIM:618950, 2/4)
- TELO2 (telomere maintenance 2): TELO2-related intellectual disability-neurodevelopmental disorder (ORPHA:488642, occasional)
- TMEM70 (transmembrane protein 70): mitochondrial complex V (ATP synthase) deficiency, nuclear type 2 (OMIM:614052)
- TRIP4 (thyroid hormone receptor interactor 4): spinal muscular atrophy with congenital bone fractures 1 (OMIM:616866, 4/4)
- TTN (titin): Classic multiminicore myopathy (ORPHA:324604, occasional)
- TUBA1A (tubulin alpha 1a): Lissencephaly due to TUBA1A mutation (ORPHA:171680, frequent)
- TXNDC15 (thioredoxin domain containing 15): meckel syndrome 14 (OMIM:619879, 1/4)
- WDR11 (WD repeat domain 11): intellectual developmental disorder, autosomal recessive 78 (OMIM:620237, 2/6)
- YARS1 (tyrosyl-tRNA synthetase 1): neurologic, endocrine, and pancreatic disease, multisystem, infantile-onset 2 (OMIM:619418, 1/2)
- ZC4H2 (zinc finger C4H2-type containing): Wieacker-Wolff syndrome, female-restricted (OMIM:301041)

Identifier: HP:0000308
Synonyms: Retromicrognathia; Small retruded chin
Parent terms: is a Retrognathia; is a Micrognathia
